# PMC7338542-41389 2020 247 MOESM6 ESM.xlsx-BRN2 2 Of 3 DOWN 48 h-Symbol

Organism: Homo sapiens
Source: Enrichr library Rummagene signatures
Set type: gene sets mined from supplementary tables of open-access papers
Resource: https://rummagene.com/

Labelled down (448):
DUT UCN2 MAL NPL DENND2B NSG1 MBP MT1X ROPN1 MFSD12 NAV2 POLD2 CITED1 PFKFB4 LAMB1 SFXN4 GPM6B TRIB2 SLC1A4 APPL2 FMNL2 SNAI2 H4C12 GSN RFC3
SLC31A1 CMTM7 GLDC SH2B3 PLEKHG3 ILK HSPE1 FBXO7 CHAF1B DENND2A HPCAL1 SYTL2 POLA2 DNPH1 CERK PLAT PRIM2 PSAT1 STAT5A HK2 ATP2B4 RPL29 MIX23 HADH CEACAM7
PCLO SHC4 KIF23 ANGPTL4 MTIF2 RHOJ PMP22 ATP6V0A4 CCDC9B HBEGF MCM6 QDPR LUM FAM89A OAT IGSF3 RPL13 PPP1R3C MSI2 PIR WDR12 AMD1 LZTS1 CCDC86 PDLIM3
CEACAM6 PLP1 GYPC DAAM2 CABLES1 CLIC4 EXO1 KCNN2 LITAF RIPK4 TMEM177 RPUSD3 MYO10 TYRO3 EBF3 MTSS1 ARHGEF2 CDKN3 OSGEPL1 TMC6 MERTK MLPH GLRX DDIT4 LFNG
ENTPD6 TOP1MT BNC2 IGSF11 MMACHC PRR7 TMEM51 SCHIP1 MCM2 NDE1 CHCHD6 DPH5 CTSD RPL14 PLA1A TPM1 CYGB MGST2 ZEB2 TIMP2 CDCA7 SPARC MELK TNFRSF19 PBK
EXOSC9 TSPAN14 CDCA8 LGALS3 KCNG1 SLC45A2 RRM2 POLE2 MGAT1 FBXO32 MCM4 LRR1 MT2A ACSL1 TRIM2 SDC1 OSBPL1A CTSH CEACAM5 RCAN1 CARD10 CEACAM1 PTPRU KCNS3 BRI3BP
ITPRIP CXXC5 SERTAD4 ITPKB TFF3 SLC44A1 RARA ANGPTL2 PSG7 H4C16 HMMR SLC27A3 ACOX2 LYSMD2 H4C4 SIRPA LYAR FAHD2B HPDL COL4A1 CDK2 H4C3 SNX8 GPSM2 SAC3D1
COL16A1 NCALD FAM216A ACSS2 GCSH CKAP2 PAQR8 H4C15 TRAF3IP2 CCND1 TFAP2C TNS3 RACGAP1 ALDH1B1 NDC80 EIF4EBP1 KIRREL1 ADA PRXL2A PHGDH EFHD1 NIBAN2 ST6GAL1 MYO9B PUS7
TGFBI KLF9 AKAP12 PKNOX2 UBASH3B SPHK1 L3HYPDH STOM H4C9 SIVA1 POLQ DBI PYGB AVPI1 GPR19 LY96 CYTL1 RAP1GAP ANKS1A CENPN CDC20 NCOR2 MYO19 PSG1 SFRP1
H4C2 APOLD1 UCK2 ZCCHC17 FLRT3 MAFF ERBB3 UBL3 EVA1A MLANA FAXC GAS7 SLC39A14 TNFRSF14 PPARGC1A TTLL12 SEPTIN9 OAF GAB4 KRT86 DBNDD1 SNX30 MIMS1 MCM3 OLFML2A
TMEM243 LMNA TYR IMMP2L TRIM9 CALD1 CENPF ACTN1 SLC20A1 H4C1 MYO18A DDIAS TIMP3 SYNGR1 HAUS7 DAG1 RGS10 BAIAP2L2 CD83 COTL1 LYST NT5DC3 LYPD1 MIA CDC45
TUBB2B PSG9 AURKA EDNRB GBP1 CREB3L2 ETS1 PSG4 ANKRD33 BACE2 MYOF EEF1AKMT3 GAS1 PLEKHF1 GINS2 GPR137B IER5 NUP37 BEST1 CENPM RAB7B SPC24 FZD9 POLE3 ACSL3
BIRC5 CPN1 ID1 RIPOR2 FCRLA IMPA2 EEF2K BHLHE40 PSG3 CNN3 MPC1 ADK ARPC1B SCRG1 POLR3G PLK4 LOXL3 ACAT2 APOD CDCA5 GBP2 SLC16A4 WFDC1 SOX10 CSPG4
BRCA1 TBC1D16 SPSB1 SLC6A8 CYP27A1 CD59 PSG8 CA14 AMOT HES6 H4C6 S100A13 ARHGDIB IGFBP3 THEM6 CHEK1 KANK1 SLCO2B1 ZMYND8 THBS2 MCOLN2 FABP7 SLC3A2 UNG NUSAP1
ROPN1B AURKB SRPK2 RFC4 ASB9 SLC71A2 CLDN12 CCNB2 PPFIBP2 TOP2A CTDSPL CKS2 SORD RTKN TMEM97 H4C8 SCD H4C13 FAHD2A ADGRG1 ITGB3 H4C14 ITPK1 SLC25A4 HJURP
LCP1 TSPAN10 RAB17 CILK1 PRR11 METRN RAB38 GTSE1 PTGFRN HPS5 SLC43A3 ST8SIA1 H4C11 DMRT2 SHROOM2 MTURN SAAL1 CDCA4 TPST1 RFWD3 FABP5 TRIM63 ADARB1 RNF144A ITGA3
NES TTF2 PHB1 CEP55 H4C5 ENDOD1 RAB3IL1 FANCL CCNA2 THBS1 GBP3 TGFBR3 CENPA AIF1L RFLNB FABP5P3 SCARB1 PSG6 DUSP10 SH3BP4 KRT81 HEY1 KLHDC8B GAB2 NQO1
CRYAB ST3GAL4 LPXN TXNIP PIMREG WASF3 STX3 BCAR3 NCK2 KIF14 SOX8 REXO2 CA8 FHOD1 SYNM SACK1D OSBPL10 ISG20 ADRB2 COQ3 FOXM1 SOX13 TTLL4

Study: PMC7338542
